microRNA: hsa-miR-2682-5p
Species: Homo sapiens
Database: ENCORI (starBase), predicted sites supported by Argonaute CLIP-seq

Targets (1382):
AASDHPPT, ABCC5, ABHD14B, AC004687.2, AC009779.3, AC015813.2, AC068580.4, AC092143.1, AC093525.2, AC114490.1, AC131160.1, AC244197.3, ACADVL, ACAP2, ACD, ACER3, ACSL3, ACTR1A, ACVRL1, ADAM22, ADAM23, ADAMTS12, ADAMTS9, ADAR, ADAT1,
ADD2, ADGRG1, ADGRL1, ADNP, ADORA2B, AFF1, AFF4, AGO1, AGPAT4, AGTRAP, AHCYL2, AHNAK, AIF1L, AK3, AKAP13, AKT2, AKTIP, AL022318.4, AL031708.1, AL591806.2, ALAD, ALDH3B2, ALDH7A1, AMDHD2, AMER1,
AMFR, AMMECR1, AMOTL2, ANGEL1, ANK2, ANKIB1, ANKRD10, ANKRD11, ANKRD12, ANKRD40, ANKRD50, ANKRD52, ANKS6, ANTXR1, ANTXR2, ANXA2, ANXA5, AP000295.1, AP003108.2, AP1G1, AP1S1, AP2B1, AP3B1, AP3M1, AP5M1,
APBB3, APH1A, API5, APLN, APLP2, APOB, APOBEC3D, APOBEC3F, APPL1, AR, ARB2A, ARCN1, ARF5, ARGLU1, ARHGAP1, ARHGAP32, ARHGAP35, ARHGEF12, ARHGEF28, ARID1A, ARID1B, ARID2, ARID4B, ARK2N, ARL10,
ARL5B, ARL8B, ARMH3, ARNT2, ARPC4, ARPC5, ARPP19, ARRDC3, ARSB, ASAP1, ASAP2, ASB13, ASH2L, ATF6, ATG12, ATG13, ATL2, ATL3, ATM, ATMIN, ATP10D, ATP11C, ATP13A3, ATP1B2, ATP1B3,
ATP5MJ, ATP6V0A1, ATP6V0A2, ATP6V0B, ATP6V0D1, ATP6V0E1, ATPAF1, ATXN1, ATXN2L, ATXN7, ATXN7L3, ATXN7L3B, B4GALT2, BABAM2, BAIAP2L1, BAX, BAZ2B, BBIP1, BBX, BCL2L11, BCL2L2-PABPN1, BCL9L, BEND7, BET1L, BHLHE41,
BLM, BLOC1S3, BLOC1S5, BLOC1S5-TXNDC5, BMAL2, BMPR2, BORCS8, BPNT2, BRD4, BROX, BRPF1, BSN, BTG2, C1orf159, C1orf198, C1QTNF6, C2orf72, C6orf120, C6orf89, C8orf33, CABLES2, CACFD1, CACNA1E, CALCRL, CALD1,
CAMK1G, CAMK2B, CAMSAP2, CAP1, CAPNS1, CAPRIN2, CAPZA1, CASC3, CASP7, CASZ1, CAV1, CAVIN2, CBFA2T3, CBL, CBX2, CBX5, CBX6, CCDC50, CCDC57, CCDC97, CCL22, CCN5, CCNA2, CCND2, CCNG1,
CCNT1, CD276, CD47, CD48, CD99, CD99L2, CDC25A, CDC50B, CDH1, CDK13, CDK14, CDK16, CDK19, CDK4, CDK6, CDKN2A, CELF1, CELF2, CELSR3, CEMIP, CENPB, CENPX, CEP350, CEP55, CERS2,
CGGBP1, CHDH, CHMP7, CHP1, CHRAC1, CHST12, CIZ1, CKAP2, CLASP1, CLCC1, CLDN12, CMTM7, CNIH4, CNOT4, CNOT6, CNOT9, CNTN2, CNTNAP1, COG4, COL12A1, COL4A1, COPS7B, COX18, COX7A2L, CPA4,
CPEB3, CRAMP1, CREB1, CREB3L2, CREB3L3, CREB5, CREBRF, CREG1, CRK, CRKL, CRTAP, CRTC1, CRTC2, CRTC3, CRY2, CS, CSF1, CSNK1G1, CTDSP1, CTDSP2, CTDSPL, CTDSPL2, CTNNB1, CTNND2, CTSB,
CXXC4, CYB561A3, CYRIB, CYS1, CYTH1, D2HGDH, DAAM1, DAB2, DAB2IP, DBNDD1, DBNL, DCAF11, DCAF7, DCTN3, DCUN1D3, DCUN1D4, DDA1, DDB1, DDX17, DDX21, DDX6, DEDD, DENND10, DENND4C, DENND6A,
DESI1, DHTKD1, DHX40, DIAPH1, DIP2B, DKK1, DLG1, DMXL1, DNAJB1, DNAJB12, DNAJC13, DNAJC4, DNAJC5, DNHD1, DNM1L, DOCK5, DOLPP1, DPAGT1, DPF2, DPP8, DSEL, DSP, DTL, DUS4L-BCAP29, DUSP3,
DUSP5, DVL3, DYNC1H1, DYSF, E2F2, E2F5, ECHDC3, EDEM1, EDEM3, EDIL3, EDNRA, EEIG1, EFCAB14, EGLN2, EHD3, EHD4, EIF1AD, EIF2AK1, EIF4EBP2, EIF4G1, ELAPOR1, ELAVL1, ELAVL2, ELK1, ELL,
ELMOD1, EMB, EMP2, ENPP1, ENTPD1, ENTPD4, EOGT, EP300, EPB41, EPB41L5, EPG5, EPHA4, EPM2AIP1, EPS15, ERBB2, ERBIN, ERC1, ERCC4, ERCC6, ERF, ERI1, ERLIN1, ERLIN2, ERO1A, ERP29,
ESPL1, ESR1, ESRP2, ETF1, ETS1, ETV5, EVI5L, EXOC7, EYA3, EZH2, F11R, FAF1, FAM110B, FAM111B, FAM114A1, FAM120AOS, FAM131B, FAM135A, FAM169A, FAM171A1, FAM217B, FAM219A, FAM222B, FAM234A, FAM53B,
FAT3, FBN1, FBXO2, FBXO31, FBXO41, FBXO42, FBXO45, FDFT1, FEM1A, FEM1B, FERMT1, FGFR1, FGFRL1, FHIP2B, FKBP1A, FKBP1B, FLOT2, FLVCR1, FNBP1L, FNDC3B, FOXJ3, FOXN3, FOXP1, FOXP4, FOXRED2,
FRK, FRRS1, FSD1L, FSTL1, FTO, FZD3, FZD5, G3BP1, GADD45A, GALNT10, GALNT2, GAPVD1, GAS1, GATA3, GATAD2A, GBF1, GCC1, GCLM, GCN1, GFM1, GFOD1, GFRA1, GHDC, GIGYF1, GINM1,
GINS4, GIT2, GJC1, GLG1, GMEB2, GNAL, GNS, GOLM2, GOLT1B, GON4L, GOSR1, GPALPP1, GPD2, GPR12, GPX3, GRAMD2A, GRB10, GRB2, GRPEL1, GRPEL2, GSK3B, GTF2A1, GTF3C2, GTF3C4, GUCD1,
H6PD, HACD2, HAS3, HEATR1, HECTD4, HEG1, HELLS, HELZ, HGSNAT, HIF1AN, HK1, HLF, HMBOX1, HMGN4, HNF4A, HNRNPC, HNRNPUL1, HOMER2, HOXB8, HOXC8, HPCAL1, HS2ST1, HS3ST3B1, HSD17B10, HSPB6,
HSPG2, HUWE1, HYCC2, HYOU1, IBA57, IDH1, IDS, IFITM10, IFNAR2, IFNLR1, IGF2BP3, IGFBP1, IGFBP4, IGSF3, IKBKB, IKZF2, IL17RD, IL18BP, IL21R, ILK, INCENP, ING5, INPP4A, INPP5B, INTS3,
IPO4, IQGAP1, IQSEC1, IRF2BPL, IRGQ, ITCH, ITGB3, ITPRID2, ITSN1, JADE2, JAG1, JAM3, JARID2, JMJD4, JPH4, JPT2, KANSL2, KANSL3, KATNAL1, KCNQ5, KCNRG, KDM2A, KDM5B, KDM6B, KHDC4,
KIAA0513, KIAA1549L, KICS2, KIF1A, KIF1B, KIF1C, KIF22, KIF3B, KIF3C, KLF16, KLF9, KLHL26, KLHL3, KMT2A, KMT2C, KNOP1, KPNA1, KPNA6, KRAS, KSR2, KTN1, LANCL1, LARP1, LARP6, LASP1,
LCP1, LETMD1, LHFPL2, LIFR, LIMK1, LIN7A, LIPH, LITAF, LIX1L, LLGL1, LMAN1, LMNA, LNPEP, LNPK, LONRF1, LONRF2, LPCAT3, LPIN1, LRP6, LRRC58, LRRC8A, LSS, LTBR, LUC7L3, LUZP1,
LYNX1, LYNX1-SLURP2, LYSMD3, M6PR, MACF1, MAD2L1, MAFG, MAGEA2, MAGEA2B, MAGI1, MAN2A2, MAP1A, MAP2K1, MAP3K2, MAP3K3, MAP3K7, MAP3K9, MAP4, MAP6D1, MAPK10, MAPK6, MAPKAPK3, MARCHF6, MARCHF8, MARCKS,
MARCKSL1, MARS1, MARVELD2, MAST3, MAT2A, MATCAP2, MAVS, MCCC2, MDH1, MDM2, MDM4, MDN1, MECP2, MED13, MED19, MED21, MED8, MEF2D, MEGF8, MESP1, MET, METTL16, MFHAS1, MFSD2B, MGAT1,
MGAT4A, MGME1, MIDEAS, MIEF1, MIER2, MIMS1, MINK1, MIS12, MLEC, MLLT3, MLST8, MLXIP, MMACHC, MMD, MMS19, MOB1B, MOB3A, MOBP, MON2, MORN4, MOV10, MPEG1, MPHOSPH8, MPRIP, MPZL3,
MRPL10, MRPL35, MSANTD3-TMEFF1, MSN, MTCH1, MTCL1, MTCL2, MTDH, MTHFD2, MTMR1, MTMR9, MTPN, MTRFR, MTSS2, MTURN, MTX3, MUL1, MXD4, MYADM, MYBPC3, MYC, MYCBP2, MYCN, MYH9, MYLK,
MYO18A, MYO9B, MYOF, MYORG, N4BP1, NAA10, NAA30, NAA40, NAA50, NAA60, NABP1, NANP, NAV1, NAV2, NAV3, NBL1, NBN, NBR1, NCAPD3, NCAPG2, NCDN, NCEH1, NCOA4, NCOA7, NCR3LG1,
NCS1, NDC1, NDRG1, NDST1, NDUFA10, NDUFB5, NECTIN1, NEDD4, NEDD4L, NELFA, NEO1, NES, NETO2, NEXMIF, NF1, NF2, NFAT5, NFATC4, NFE2L1, NFIB, NFIX, NFKBIA, NFRKB, NHLRC2, NHSL1,
NIBAN2, NID1, NIPA2, NKTR, NKX3-1, NMT1, NOL4L, NOLC1, NOM1, NOTCH1, NOTCH2, NPDC1, NPLOC4, NPR3, NPTX1, NR6A1, NREP, NRN1, NSD1, NSD3, NT5E, NTN1, NTPCR, NUCKS1, NUDT16L1,
NUFIP2, NUP153, NUP155, NUP43, NUP50, NUP58, NUP98, NUTF2, OAS2, OCRL, OGG1, OPA1, OSBP, OSBPL8, OSBPL9, OSMR, P3H2, PABIR2, PABPC4L, PABPN1, PACS1, PACS2, PAK1, PAK6, PALLD,
PALM, PALM2AKAP2, PANK3, PAPOLA, PAPSS2, PARD6B, PCBP4, PCF11, PCGF2, PCGF3, PCNX1, PCNX3, PCTP, PDCD10, PDE4B, PDE7A, PDGFB, PDGFRA, PDLIM7, PDS5A, PDXK, PEAK1, PEDS1, PEDS1-UBE2V1, PER2,
PEX26, PFKFB3, PGAM1, PGAP1, PGAP4, PGM2L1, PGPEP1, PGRMC2, PHF6, PHF8, PHLDB1, PHLPP2, PHTF2, PI4K2A, PIAS1, PIDD1, PIGQ, PIK3C2A, PIK3R3, PIKFYVE, PIM1, PIP4K2A, PKNOX1, PLD1, PLEKHA1,
PLEKHG5, PLP1, PLPP3, PLXNA2, PLXNB2, PMEPA1, PNMA2, PNPLA8, PNPO, POLD3, POLE, POLE3, POLR1A, POLR2G, POM121, POMT2, POU2F1, POU3F3, PPFIBP1, PPIG, PPM1K, PPM1L, PPP1CC, PPP1R12A, PPP1R15B,
PPP3CA, PPP4R2, PPP6C, PPP6R2, PPP6R3, PPTC7, PREPL, PRKAB2, PRKACA, PRKAR1A, PRLR, PRMT2, PRMT2IP, PROM2, PROX1, PRPF8, PRR14L, PRR22, PRRC2C, PRTG, PSD3, PTAR1, PTCD1, PTCD3, PTGFRN,
PTP4A2, PTPN4, PTPN9, PTPRE, PTPRG, PTPRU, PTTG1IP, PUM1, PURB, PXDN, PYGB, QARS1, QKI, QSOX1, QTRT2, RAB11FIP2, RAB11FIP3, RAB11FIP5, RAB22A, RAB31, RAB36, RAB3C, RAB3GAP1, RAB5B, RAB6B,
RAD9A, RALA, RANBP10, RAP1GAP2, RAPGEF2, RAPGEF5, RASGRP3, RASSF8, RBBP4, RBCK1, RBFOX2, RBM12B, RBM15B, RBM18, RBM23, RBMS2, RBPJ, RCC2, RCOR1, RDH5, REEP3, RERE, RETREG2, RETREG3, RGS4,
RGS5, RHBDD1, RHBDF2, RHOU, RICTOR, RIMS3, RIT1, RLIM, RNF115, RNF122, RNF123, RNF125, RNF145, RNF169, RNF19A, RNF216, RNF38, RNF4, RNF41, RNF44, RNF8, RNFT2, ROBO4, RPL7L1, RPS23,
RPS6KA3, RPS6KA4, RPS6KB1, RRAS2, RTCB, RTL10, RTL6, RTL8B, RUBCN, S100B, S100PBP, SACK1H, SACM1L, SAMD4B, SAPCD2, SAR1B, SARNP, SCAMP2, SCAMP5, SCAP, SCN3B, SCN4A, SDAD1, SDC1, SDC3,
SDHAF2, SDHC, SELENON, SEMA3A, SEMA6A, SENP1, SERINC2, SERPINA1, SERPINB2, SERPINH1, SESN1, SETD1A, SETD5, SF3B3, SFMBT2, SFT2D3, SGCB, SGPP1, SH3BGRL2, SH3PXD2B, SHISA5, SIGMAR1, SIK2, SIK3, SIKE1,
SIN3A, SIRPA, SKIDA1, SLBP, SLC11A2, SLC12A5, SLC17A5, SLC19A2, SLC25A13, SLC25A25, SLC25A36, SLC25A37, SLC25A44, SLC29A1, SLC2A8, SLC30A4, SLC30A7, SLC30A9, SLC35D1, SLC35F6, SLC36A1, SLC37A1, SLC38A7, SLC39A14, SLC39A9,
SLC43A2, SLC45A4, SLC46A3, SLC4A7, SLC67A2, SLC8A2, SLC9A1, SLC9A6, SLC9A8, SLK, SMAD2, SMAD4, SMARCA5, SMARCAD1, SMARCD1, SMC1A, SMOX, SNAP91, SNAPC3, SND1, SNIP1, SNX1, SNX11, SNX12, SNX13,
SNX17, SOCS3, SOCS5, SORL1, SORT1, SOX4, SOX9, SP1, SPA17, SPARC, SPAST, SPEN, SPINT1, SPOCK2, SPPL3, SPTBN2, SPTLC2, SQSTM1, SRC, SREBF2, SRGAP1, SRGAP3, SRPRA, SRRM4, SRSF1,
SSH2, SSNA1, SSR1, SSR3, ST3GAL2, ST3GAL6, ST6GAL1, ST8SIA2, ST8SIA3, STAT3, STAT5B, STC1, STEAP2, STIM1, STING1, STK35, STK38L, STK39, STK40, STMN2, STRAP, STRN, STRN3, STX2, STX6,
SUCO, SUDS3, SULF2, SULT4A1, SUMO3, SUN1, SUPT4H1, SUPT6H, SURF6, SUV39H1, SVIL, SWAP70, SYNCRIP, SYNGR1, SYNGR3, SYNPO, SYT1, SYT5, TAB1, TAB2, TACC1, TAF3, TAF4B, TAGAP, TAOK1,
TARBP2, TBC1D12, TBC1D13, TBC1D14, TBC1D16, TBC1D24, TBC1D2B, TBC1D5, TBC1D9B, TBCK, TBX2, TBXA2R, TCF3, TCTA, TEAD1, TENT4A, TENT4B, TENT5A, TEP1, TESK1, TET2, TFDP2, TFRC, TGFB2, TGFBI,
TGFBR1, TGFBR2, THAP5, THBS1, THEM6, THSD4, TIMM10B, TIMM13, TIMP3, TLK1, TM4SF1, TM9SF2, TMC7, TMCC1, TMCC3, TMED2, TMED4, TMED8, TMEFF1, TMEM109, TMEM127, TMEM132A, TMEM167A, TMEM170A, TMEM181,
TMEM201, TMEM33, TMEM41A, TMEM80, TMEM9B, TMT1A, TMTC3, TNFAIP2, TNIK, TNKS, TNPO1, TNRC18, TNRC6A, TNRC6B, TNS1, TOB2, TOMM70, TOR1A, TP53BP1, TP53BP2, TP53I11, TPBG, TPD52L2, TPM3, TPP1,
TRABD2A, TRAF6, TRAM2, TRIAP1, TRIB2, TRIM13, TRIM2, TRIM21, TRIM25, TRIM33, TRIM35, TRIO, TRIP12, TRNP1, TRPS1, TSPAN14, TSPAN18, TSPAN31, TSPYL1, TSPYL4, TSPYL5, TTC38, TTN, TTPAL, TTYH2,
TUB, TUBA1B, TUBA1C, TUBB3, TUFT1, TUSC3, TXLNA, TXNDC5, UBA1, UBE2L3, UBE2Q1, UBE2W, UBFD1, UBIAD1, UBL3, UBN2, UBTD1, UGGT1, UHMK1, ULK1, UNC13B, UNG, UQCR11, URM1, USF3,
USP14, USP3, USP31, USP40, USP46, USP7, UTRN, VAMP2, VAMP3, VANGL1, VAT1, VCL, VEGFA, VHL, VMA12, VPS13B, VPS26A, VPS41, VPS4A, VPS72, VTI1A, VTI1B, VWA1, WASF1, WASF2,
WASHC5, WASL, WBP1L, WDFY3, WDR26, WDR35, WDR6, WDTC1, WIPF1, WIPF2, WSB2, WTIP, WWP2, WWTR1, XBP1, XIAP, XPC, XPO1, XPO4, XRCC6, XRN1, YKT6, YTHDF1, YWHAB, YWHAH,
YWHAZ, YY1AP1, ZBED3, ZBTB10, ZBTB34, ZBTB38, ZBTB42, ZBTB46, ZC3H15, ZC3H7A, ZCCHC14, ZDHHC18, ZDHHC22, ZFAND5, ZFTA, ZFX, ZFYVE27, ZHX2, ZHX3, ZKSCAN5, ZMAT2, ZMAT3, ZMIZ2, ZMPSTE24, ZMYM3,
ZMYM6, ZMYND11, ZNF142, ZNF148, ZNF200, ZNF207, ZNF24, ZNF264, ZNF276, ZNF277, ZNF280B, ZNF320, ZNF444, ZNF445, ZNF469, ZNF512B, ZNF516, ZNF561, ZNF562, ZNF587, ZNF592, ZNF609, ZNF618, ZNF623, ZNF664,
ZNF672, ZNF783, ZNF831, ZNRF3, ZSCAN2, ZSWIM8, ZZZ3
